# abnormal fasting circulating glucose level

Organism: Mus musculus
Source: Mouse Genome Informatics, Mammalian Phenotype annotations of single-gene genotypes
Further genes annotated only to more specific terms: 466

any anomaly in the amount of glucose in the blood at some defined time point after eating compared to controls

Genes whose perturbation gives this phenotype (3):
- Kcnk16 (potassium channel, subfamily K, member 16): Kcnk16<tm1.1Lex>/Kcnk16<tm1.1Lex> PMID:28928238
- Slc22a1 (solute carrier family 22 (organic cation transporter), member 1): Slc22a1<tm1Kmgi>/Slc22a1<tm1Kmgi> PMID:17476361
- Trarg1 (trafficking regulator of GLUT4 (SLC2A4) 1): Trarg1<tm1a(KOMP)Wtsi>/Trarg1<tm1a(KOMP)Wtsi> PMID:26629404

Identifier: MP:0013277
Synonyms: abnormal fasted circulating glucose level
Parent terms: is a abnormal circulating glucose level
Child terms with annotated genes: decreased fasting circulating glucose level (195); increased fasting circulating glucose level (277)
